Organism: Xenopus laevis
Source: Gene Ontology annotations
Aspect: biological process
Evidence codes: IEA electronic annotation

Genes annotated directly: acts upstream of or within, IEA (7):
dtl.L dtl.S mettl16.L prkaa1.L prkaa2.L prkaa2.S trim32.L

Further genes annotated to more specific terms (69):
- rnft1.L (ring finger protein, transmembrane 1 L homeolog)
- wipi1.S (WD repeat domain, phosphoinositide interacting 1 S homeolog)
- dis3l2.L (DIS3 like 3'-5' exoribonuclease 2 L homeolog)
- zfp36l2.L (ZFP36 ring finger protein-like 2 L homeolog)
- pnpla3.L (patatin like phospholipase domain containing 3 L homeolog)
- rnf152.S (ring finger protein 152 S homeolog)
- fmr1.S (fragile X messenger ribonucleoprotein 1 S homeolog)
- fxr1.S (FMR1 autosomal homolog 1 S homeolog)
- ythdf2.S (YTH N6-methyladenosine RNA binding protein F2 S homeolog)
- foxo1.L (forkhead box O1 L homeolog)
- sh3bp4.L (SH3-domain binding protein 4 L homeolog)
- zfp36l2l.S (ZFP36 ring finger protein like 2 like gene 1 S homeolog)
- pnpla2.S (patatin like phospholipase domain containing 2 S homeolog)
- pabpc1.L (poly(A) binding protein, cytoplasmic 1 L homeolog)
- dcp1b.S (decapping mRNA 1B S homeolog)
- ago2.L (argonaute 2, RISC catalytic component L homeolog)
- ambra1.S (autophagy/beclin-1 regulator 1 S homeolog)
- dcp2.S (decapping mRNA 2 S homeolog)
- fto.L (FTO alpha-ketoglutarate dependent dioxygenase L homeolog)
- sh3bp4.S (SH3-domain binding protein 4 S homeolog)
- fbxw7.L (F-box and WD repeat domain containing 7 L homeolog)
- ythdf3.S (YTH N6-methyladenosine RNA binding protein F3 S homeolog)
- ago2.S (argonaute 2, RISC catalytic component S homeolog)
- dcp1a.S (decapping mRNA 1A S homeolog)
- patl2.L (protein associated with topoisomerase II homolog 2 L homeolog)
- pan3.L (poly(A) specific ribonuclease subunit PAN3 L homeolog)
- ythdf1.L (YTH N6-methyladenosine RNA binding protein F1 L homeolog)
- dxo.L (decapping exoribonuclease L homeolog)
- zfp36l1.S (ZFP36 ring finger protein-like 1 S homeolog)
- rnft2.L (ring finger protein, transmembrane 2 L homeolog)
- pnpla2.L (patatin like phospholipase domain containing 2 L homeolog)
- klhl40.S (kelch like family member 40 S homeolog)
- dcp2.L (decapping mRNA 2 L homeolog)
- foxo3.L (forkhead box O3 L homeolog)
- dcps.L (decapping enzyme, scavenger L homeolog)
- rnft2.S (ring finger protein, transmembrane 2 S homeolog)
- mettl14.L (methyltransferase 14, N6-adenosine-methyltransferase non-catalytic subunit L homeolog)
- patl1.L (protein associated with topoisomerase II homolog 1 L homeolog)
- csnk2a1.S (casein kinase 2, alpha 1 polypeptide S homeolog)
- fxr1.L (FMR1 autosomal homolog 1 L homeolog)
- rnf152.L (ring finger protein 152 L homeolog)
- zfp36.L (ZFP36 ring finger protein L homeolog)
- dcp1a.L (decapping mRNA 1A L homeolog)
- dis3l2.S (DIS3 like 3'-5' exoribonuclease 2 S homeolog)
- pabpc1.S (poly(A) binding protein, cytoplasmic 1 S homeolog)
- gtpbp1.S (GTP binding protein 1 S homeolog)
- ikbke.L (inhibitor of nuclear factor kappa B kinase subunit epsilon L homeolog)
- rbm24.S (RNA binding motif protein 24 S homeolog)
- dcp1b.L (decapping mRNA 1B L homeolog)
- zfp36l2.S (ZFP36 ring finger protein-like 2 S homeolog)
- zfp36l2.2.L (zinc finger protein 36, C3H type-like 2, gene 2 L homeolog)
- fmr1.L (fragile X messenger ribonucleoprotein 1 L homeolog)
- alkbh5.L (alkB homolog 5, RNA demethylase L homeolog)
- pan3.S (poly(A) specific ribonuclease subunit PAN3 S homeolog)
- fbxw7.S (F-box and WD repeat domain containing 7 S homeolog)
- tut7.L (terminal uridylyl transferase 7 L homeolog)
- prmt5.S (protein arginine methyltransferase 5 S homeolog)
- zfp36l1.L (ZFP36 ring finger protein-like 1 L homeolog)
- tbk1.L (TANK binding kinase 1 L homeolog)
- wdr45.S (WD repeat domain 45 S homeolog)
- ythdf2.L (YTH N6-methyladenosine RNA binding protein F2 L homeolog)
- XB5726464.S (provisional ortholog of ZFP36 ring finger protein like 1 S homeolog)
- rbm24.L (RNA binding motif protein 24 L homeolog)
- pcna.S (proliferating cell nuclear antigen S homeolog)
- cnot7.S (CCR4-NOT transcription complex subunit 7 S homeolog)
- rc3h1.L (ring finger and CCCH-type domains 1 L homeolog)
- becn1.L (beclin 1, autophagy related L homeolog)
- ythdf3.L (YTH N6-methyladenosine RNA binding protein F3 L homeolog)
- ythdf1.S (YTH N6-methyladenosine RNA binding protein F1 S homeolog)

GO term: positive regulation of catabolic process
Any process that activates or increases the frequency, rate or extent of the chemical reactions and pathways resulting in the breakdown of substances.
Identifier: GO:0009896
Synonyms: positive regulation of breakdown; positive regulation of catabolism; positive regulation of degradation; up regulation of catabolic process; up-regulation of catabolic process; upregulation of catabolic process
Parent terms: is a positive regulation of metabolic process; is a regulation of catabolic process
Regulates: positively regulates catabolic process
Child terms with annotated genes: positive regulation of autophagy (13); positive regulation of protein catabolic process (11); RNA destabilization (41); positive regulation of lipid catabolic process (3); positive regulation of mRNA catabolic process (43)
